Compound: m-Anisidine
Species: Homo sapiens
Database: DSigDB
Evidence: PubChem bioassay activity

Targets (3):
- ESR1 (estrogen receptor 1): Potency 1.7499 uM; Ratio Potency (uM) 6.20901 uM
- PPARG (peroxisome proliferator activated receptor gamma)
- NFE2L2 (NFE2 like bZIP transcription factor 2): Ratio Potency (uM) 18.3798 uM
